Set: proteincoding
Species: Homo sapiens
Database: Harmonizome dataset GeneRIF Biological Term Annotations
Set type: biological term
Association: gene-biological term associations from literature-supported statements describing functions of genes
Measurement: association by literature curation

Genes (27):
ABCA3, ADORA2A-AS1, ATG4A, BAZ2A, BTC, CLLU1, DLEU1, DLEU2, GDF7, GFI1, HMGA2, HOXA10, LINCMD1, MAP3K5, MAP3K9, NDUFV1-DT, NR2E1, PLAGL1, PRDM5, PTEN, SIRPA, SIRPG, SUMO2, SUMO3, TBX5,
TP53, ZNF202
